combined oxidative phosphorylation deficiency 8
Xenopus tropicalis, Alliance of Genome Resources disease annotations

A combined oxidative phosphorylation deficiency characterized by lethal infantile hypertrophic cardiomyopathy and in some cases subtle skeletal muscle and brain involvement that has material basis in homozygous or compound heterozygous mutation in the AARS2 gene on chromosome 6p21.1.

Identifier: DOID:0111479
Synonyms: COMBINED OXIDATIVE PHOSPHORYLATION DEFECT TYPE 8; COXPD8; fatal infantile mitochondrial cardiomyopathy; hypertrophic mitochondrial cardiomyopathy, fatal infantile
Parent terms: is a autosomal recessive disease; is a combined oxidative phosphorylation deficiency
Evidence codes: IEA electronic annotation

Associated genes (1):
- aars2 (alanyl-tRNA synthetase 2, mitochondrial): implicated via orthology, IEA based on AARS2 (Hsa)
